nucleosome array spacer activity
Sus scrofa, Gene Ontology annotations

A histone octamer slider activity that spaces nucleosomes along chromosomal DNA. This activity is involved in assembling chromatin in uniform nucleosome arrays to regulate transcription by RNA polymerases I, II, and III, as well as DNA replication, recombination and repair.

Identifier: GO:0140750
Synonyms: nucleosome array spacing activity
Parent terms: is a histone octamer slider activity
Aspect: molecular function
Evidence codes: IBA biological aspect of ancestor

Genes annotated directly: enables, IBA (4):
SMARCA1, SMARCAD1, SMARCA4, SMARCA5
